Organism: Drosophila melanogaster
Source: Alliance of Genome Resources curated wild-type expression

Genes expressed here (9):
- tutl (turtle): (third instar larval stage, immunohistochemistry) PMID:19783736; (third instar larval stage, immunohistochemistry) PMID:21811639
- sli (slit): (larval stage, immunohistochemistry) PMID:18817767
- Tmc (Transmembrane channel-like): (larval stage, in situ reporter) PMID:27298354
- smid (smallminded): (third instar larval stage, in situ reporter) PMID:23103192; (third instar larval stage, in situ reporter) PMID:18060782
- bun (bunched): (third instar larval stage, in situ reporter)
- Ten-m (Tenascin major): (third instar larval stage, in situ reporter) PMID:24290980; (third instar larval stage, immunohistochemistry) PMID:24290980
- ab (abrupt): (third instar larval stage, immunohistochemistry) PMID:25184680
- RluA-1 (RluA pseudouridine synthase 1): (larval stage, in situ reporter) PMID:26322925
- robo1 (roundabout 1): (larval stage, immunohistochemistry) PMID:18817767

Further genes annotated to more specific terms (9):
- dar1 (dendritic arbor reduction 1)
- elav (embryonic lethal abnormal vision)
- en (engrailed)
- esn (espinas)
- Gr66a (Gustatory receptor 66a)
- lola (longitudinals lacking)
- nompC (no mechanoreceptor potential C)
- nub (nubbin)
- ppk (pickpocket)

Structure: larval multidendritic class I neuron
Larval dendritic arborizing neuron that has smooth and relatively simple dendrites, with few side branches or varicosities (Grueber et al., 2002). These neurons tend to have a long, dorsally directed primary dendrite which branches repeatedly along its length into antero-posteriorly oriented secondary dendrites (Grueber et al., 2002).
Identifier: FBbt:00007272
Synonyms: class I dendritic arborising neuron; class I dendritic arborizing neuron; da class I; larval C1da
Parent terms: is a dendritic arborizing neuron; is a larval multidendritic neuron
Child terms with annotated genes: larval dorsal multidendritic neuron ddaD (9); larval dorsal multidendritic neuron ddaE (12); abdominal posterior ventral multidendritic neuron vdap (1)
